GO term: eukaryotic translation initiation factor 3 complex
Species: Dictyostelium discoideum
Database: Gene Ontology annotations
Description: A complex of several polypeptides that plays at least two important roles in protein synthesis: First, eIF3 binds to the 40S ribosome and facilitates loading of the Met-tRNA/eIF2.GTP ternary complex to form the 43S preinitiation complex. Subsequently, eIF3 apparently assists eIF4 in recruiting mRNAs to the 43S complex. The eIF3 complex contains five conserved core subunits, and may contain several additional proteins; the non-core subunits are thought to mediate association of the complex with specific sets of mRNAs.
Identifier: GO:0005852
Synonyms: eIF-3; eIF3
Parent terms: is a protein-containing complex; part of cytoplasm
Child terms with annotated genes: eukaryotic translation initiation factor 3 complex, eIF3e (2); eukaryotic translation initiation factor 3 complex, eIF3m (4)
Aspect: cellular component
Evidence codes: IBA biological aspect of ancestor; IEA electronic annotation; ISS sequence or structural similarity

Genes annotated directly (5):
- DDB_G0284899 (hypothetical protein): part of, IEA
- eIF3s6 (eIF-3 p48): part of, IEA
- eIF3s5 (Mov34/MPN/PAD-1 family protein): part of, IEA; ISS
- eIF3s10 (eIF-3 theta): part of, IEA; ISS
- eIF3s2 (WD40 repeat-containing protein): part of, IEA; ISS

Genes annotated directly: part of, IEA; IBA (5):
- DDB_G0287005 (proteasome component region PCI domain-containing protein)
- eIF3s1 (eIF-3 alpha)
- eIF3s12 (eukaryotic translation initiation factor 3, subunit 12)
- eIF3s3 (Mov34/MPN/PAD-1 family protein)
- eIF3s6ip (eukaryotic translation initiation factor 3 subunit 6 interacting protein)

Genes annotated directly: part of, IEA; ISS; IBA (4):
eif3d, eIF3s4, eIF3s8, eIF3s9
